Set: Choroiditis
Species: Homo sapiens
Database: Enrichr library Rare Diseases AutoRIF ARCHS4 Predictions
Set type: genes associated with a disease
Resource: https://amp.pharm.mssm.edu/geneshot/

Genes (200):
NPL, PARP10, LYN, SMAP2, ZNFX1, CHST15, CTSZ, LCP2, TMEM127, MX2, GRN, AMPD3, RAPGEF1, PLEKHO2, GAK, ELL, PSAP, APOBR, CSF2RB, RHOG, AQP9, GBP2, ARHGAP45, FOSL2, HLA-E,
FMNL1, NLRC5, PRKCD, ADAM8, TOM1, ELF4, FGR, LRRC25, OGFR, SIGLEC1, UNC93B1, LILRA6, ADCY7, RELB, CXCL16, CYTH1, CTSS, EMILIN2, SH3BP1, PLEKHO1, EHBP1L1, TNFRSF14, TICAM1, LGALS9, TGFB1,
HCLS1, TNFRSF1A, AOAH, CYTH4, NADK, MYO9B, FCGRT, ARHGAP31, MYD88, STX11, GRAMD1A, MAPKAPK2, STK40, ADGRE5, NINJ1, TRAF1, GMIP, PILRA, IL10RA, KLF13, ARHGAP27, APOL3, SBNO2, LSP1, TMBIM1,
TLR2, SQOR, TLN1, SLC43A2, VSIR, CD4, TRIM25, CD274, TBC1D2B, LCP1, DHX58, MYO1G, TLR4, CCRL2, IRF9, CASP4, NCF2, TLR8, GNAI2, WAS, MAN2B1, C3AR1, PIM3, RASSF5, SECTM1,
TNFRSF1B, PTAFR, MPEG1, LITAF, TEP1, PPM1M, LILRB4, HLA-B, ADA2, HCK, IFI30, PLEKHM2, ITGAX, STXBP2, CD53, GPSM3, PLCB2, IFNGR2, ZC3H12A, NFAM1, ARHGEF2, NCF1, SIRPA, IL6R, NUCB1,
PARP14, SPI1, IL4R, PIK3R5, NFKB1, ACSL1, ARHGAP30, PFKFB3, TCIRG1, TFEB, HLA-A, SIGLEC9, TYMP, MVP, LILRB1, CCR5, NCF1B, SOCS3, IRF1, PPP1R18, TNIP1, ARAP1, ADORA2A, RIN3, EHD1,
CD68, CORO1A, ADGRE2, STAT6, RPS6KA1, ANXA11, FURIN, MYO1F, CCR1, IL17RA, APOL6, HELZ2, GRK2, PIK3AP1, LILRB2, ABTB1, C5AR1, OSCAR, MOB3C, ARRB2, VASP, ITM2B, LAPTM5, SLC15A3, BCL3,
PLAUR, SUN2, CASP5, AP5B1, SUSD6, KCNQ1, NFKB2, PTPN6, CTDSP1, NCF1C, LILRB3, TNFAIP2, ICAM1, PARP12, WIPF1, LRP10, CEBPB, GPR84, CD14, MGAT1, RNF19B, THEMIS2, EFHD2, TAP1, NOD2
